GO term: prolactin-releasing peptide receptor binding
Species: Canis lupus familiaris
Database: Gene Ontology annotations
Description: Binding to a prolactin-releasing peptide receptor.
Identifier: GO:0031861
Parent terms: is a neuropeptide receptor binding
Aspect: molecular function
Evidence codes: IBA biological aspect of ancestor; IEA electronic annotation

Genes annotated directly (1):
- PRLH (prolactin releasing hormone): enables, IBA; IEA
